Organism: Homo sapiens
Source: miEAA, GO Annotations indirect mature

microRNAs (60):
hsa-let-7a-5p hsa-let-7b-5p hsa-let-7c-5p hsa-let-7f-5p hsa-miR-100-5p hsa-miR-122-5p hsa-miR-1226-3p hsa-miR-142-3p hsa-miR-15b-5p hsa-miR-17-5p hsa-miR-186-5p hsa-miR-197-3p hsa-miR-216b-3p hsa-miR-221-3p hsa-miR-223-5p hsa-miR-25-3p hsa-miR-26b-5p hsa-miR-30a-5p hsa-miR-30b-5p hsa-miR-30c-5p hsa-miR-30d-5p hsa-miR-30e-5p hsa-miR-31-5p hsa-miR-3133 hsa-miR-3157-3p
hsa-miR-3171 hsa-miR-3185 hsa-miR-32-5p hsa-miR-329-3p hsa-miR-335-5p hsa-miR-362-3p hsa-miR-3941 hsa-miR-4495 hsa-miR-4676-5p hsa-miR-4733-3p hsa-miR-4781-5p hsa-miR-4786-3p hsa-miR-4789-3p hsa-miR-484 hsa-miR-511-3p hsa-miR-548a-3p hsa-miR-548ar-3p hsa-miR-548az-3p hsa-miR-548e-3p hsa-miR-548f-3p hsa-miR-5582-3p hsa-miR-568 hsa-miR-575 hsa-miR-647 hsa-miR-651-3p
hsa-miR-671-5p hsa-miR-6884-3p hsa-miR-6886-3p hsa-miR-8485 hsa-miR-874-3p hsa-miR-877-3p hsa-miR-92a-3p hsa-miR-92b-3p hsa-miR-938 hsa-miR-944

microRNA set: sarcoplasmic reticulum calcium ion transport (GO:0070296)
